Gene set: mitral stenosis
Species: Homo sapiens
Database: Harmonizome dataset HPO Gene-Disease Associations
Description: A mitral valve disease that is characterized by the narrowing of the orifice of the mitral valve of the heart. (Human Disease Ontology, DOID_1754)
Link: http://compbio.charite.de/hpoweb/showterm?id=HP:0001718
Set type: phenotype
Association: gene-phenotype associations by mapping disease genes to disease phenotypes
Measurement: association by data aggregation

Genes (9):
ABCC6, ADAMTSL2, CCNQ, CHST3, FBN1, GBA1, HGD, NOTCH2, PRKAR1A
